# negative regulation of innate immune response

Organism: Homo sapiens
Source: Gene Ontology annotations
Aspect: biological process
Evidence codes: IBA biological aspect of ancestor; IDA direct assay; IEA electronic annotation; IGI genetic interaction; IMP mutant phenotype; ISS sequence or structural similarity

Any process that stops, prevents, or reduces the frequency, rate or extent of the innate immune response.

Genes annotated directly (29):
- MUL1 (mitochondrial E3 ubiquitin protein ligase 1): involved in, IMP PMID:23399697
- BANF1 (barrier to autointegration nuclear assembly factor 1): involved in, IDA PMID:32792394
- CACTIN (cactin, spliceosome C complex subunit): involved in, IBA
- MIR4691 (microRNA 4691): involved in, IMP PMID:37403426
- LYAR (Ly1 antibody reactive): involved in, IDA PMID:31413131
- NMI (N-myc and STAT interactor): involved in, IMP PMID:26342464
- NLRC3 (NLR family CARD domain containing 3): involved in, ISS; IBA
- PTPN6 (protein tyrosine phosphatase non-receptor type 6): involved in, IDA PMID:34811497
- PIM1 (Pim-1 proto-oncogene, serine/threonine kinase): involved in, IDA PMID:37797010
- ACOD1 (aconitate decarboxylase 1): involved in, ISS; IBA
- DHX58 (DExH-box helicase 58): involved in, IDA PMID:21525357; IEA
- CEP63 (centrosomal protein 63): involved in, IDA PMID:35793002
- DDX39A (DExD-box helicase 39A): involved in, IDA PMID:32393512
- MIR181B1 (microRNA 181b-1): involved in, IGI with FPR2 (occurs in macrophage) PMID:25505240
- SFN (stratifin): involved in, IDA PMID:37797010
- DTX4 (deltex E3 ubiquitin ligase 4): involved in, IDA PMID:27692986; IDA (part of proteasomal protein catabolic process) PMID:35793002
- PARP1 (poly(ADP-ribose) polymerase 1): involved in, IMP PMID:32844745; IDA PMID:35460603
- ZDHHC18 (zDHHC palmitoyltransferase 18): involved in, IDA PMID:35438208
- USP38 (ubiquitin specific peptidase 38): involved in, IDA PMID:27692986
- NLRP4 (NLR family pyrin domain containing 4): involved in, IDA PMID:27692986
- TREX1 (three prime repair exonuclease 1): involved in, IDA PMID:33476576
- IRAK3 (interleukin 1 receptor associated kinase 3): involved in, IEA; ISS PMID:12150927
- TRAFD1 (TRAF-type zinc finger domain containing 1): involved in, ISS; IBA
- IFI16 (interferon gamma inducible protein 16): involved in, IDA PMID:22046441; IDA PMID:30104205
- TNFAIP3 (TNF alpha induced protein 3): involved in, ISS; IBA; IEA
- MIR21 (microRNA 21): involved in, IMP (part of response to bacterium; part of toll-like receptor TLR1:TLR2 signaling pathway) PMID:22286305
- TRIM21 (tripartite motif containing 21): involved in, IDA PMID:26342464
- YWHAZ (tyrosine 3-monooxygenase/tryptophan 5-monooxygenase activation protein zeta): involved in, IDA PMID:35662396
- TYRO3 (TYRO3 protein tyrosine kinase): involved in, ISS; IEA

Genes annotated directly: involved in, IEA (5):
HAVCR2 GRN ATG12 ATG5 DRD2

Complexes and other annotated entities (1):
- hsa-miR-155-5p: involved in, IDA (occurs in microglial cell; part of defense response to virus) PMID:24885259

Further genes annotated to more specific terms (59):
TGFB1, INS, ISG15, HLA-B, SMIM30, KLRC1, GRB2, CLEC12B, LILRB1, CNOT7, PPARG, CR1, KIR2DL4, METTL3, SERPINB9, SAMHD1, CRK, PTPN2, NECTIN4, HLA-G, HLA-A, NR1H2, SLAMF8, FAM3A, HLA-E,
RPS19, SUSD4, NR1H3, DCST1, ARRB2, MICA, OTOP1, PARP14, YTHDF2, YTHDF3, KLRD1, CEACAM1, ARG1, USP18, TTLL12, EIF4E2, INPP5D, TIGIT, OAS1, MMP12, GIGYF2, OAS3, NLRC5, NECTIN2, A2M,
PVR, SERPING1, DNAJA3, STAT2, SERPINB4, VSIG4, HLA-F, LGALS9, USP15

Identifier: GO:0045824
Synonyms: down regulation of innate immune response; down-regulation of innate immune response; downregulation of innate immune response
Parent terms: is a negative regulation of response to biotic stimulus; is a negative regulation of defense response; is a negative regulation of response to external stimulus; is a regulation of innate immune response; is a negative regulation of immune response
Regulates: negatively regulates innate immune response
Child terms with annotated genes: negative regulation of complement activation, lectin pathway (2); negative regulation of natural killer cell mediated immunity (25); negative regulation of complement activation, alternative pathway (3); negative regulation of respiratory burst involved in inflammatory response (4); negative regulation of response to type II interferon (8); negative regulation of type I interferon-mediated signaling pathway (21); negative regulation of antifungal innate immune response (2)
